Set: photoreceptor cell axon guidance (GO:0072499)
Species: Drosophila melanogaster
Database: FlyEnrichr library GO Biological Process GeneRIF Predicted zscore
Set type: genes predicted for the term from their co-expression with genes already linked to it

Genes (48):
- PlexB (Plexin B)
- emc (extra macrochaetae)
- Wnt5 (Wnt oncogene analog 5)
- EcR (Ecdysone receptor)
- kuz (kuzbanian)
- PlexA (Plexin A)
- Fak (Focal adhesion kinase)
- msl-2 (male-specific lethal 2)
- sd (scalloped)
- tara (taranis)
- Src42A (Src oncogene at 42A)
- Ten-m (Tenascin major)
- babo (baboon)
- DIP2 (DISCO Interacting Protein 2)
- unc-5 (unc-5)
- AGO1 (Argonaute-1)
- chn (charlatan)
- Cirl (Calcium-independent receptor for alpha-latrotoxin)
- Toll-7 (Toll-7)
- jing (jing)
- Gprk2 (G protein-coupled receptor kinase 2)
- wnd (wallenda)
- Ephrin (ephrin)
- Ten-a (Tenascin accessory)
- mle (maleless)
- fra (frazzled)
- Cap-H2 (Chromosome associated protein H2)
- Ada2a (transcriptional Adaptor 2a)
- brat (brain tumor)
- spen (split ends)
- Psi (P-element somatic inhibitor)
- Nrx-IV (Neurexin IV)
- robo1 (roundabout 1)
- Dark (Death-associated APAF1-related killer)
- Tollo (tollo)
- CadN (Cadherin-N)
- Dscam1 (Down syndrome cell adhesion molecule 1)
- Kdm2 (Lysine demethylase 2)
- kug (kugelei)
- Eip75B (Ecdysone-induced protein 75B)
- hbs (hibris)
- pod1 (pod1 coronin)
- elav (embryonic lethal abnormal vision)
- Dg (Dystroglycan)
- Eph (Eph receptor tyrosine kinase)
- gogo (golden goal)
- TBPH (TAR DNA-binding protein-43 homolog)
- stan (starry night)
